Organism: Homo sapiens
Source: MSigDB 2026.2.Hs, GO biological process

Members (99):
- AKT1 (AKT serine/threonine kinase 1)
- ATXN3 (ataxin 3)
- AXIN1 (axin 1)
- AXIN2 (axin 2)
- BBS7 (Bardet-Biedl syndrome 7)
- BCAP29 (B cell receptor associated protein 29)
- BCAP31 (B cell receptor associated protein 31)
- CAV3 (caveolin 3)
- CBFA2T3 (CBFA2/RUNX1 partner transcriptional co-repressor 3)
- CCDC22 (CCC complex scaffolding subunit CCDC22)
- CCDC6 (coiled-coil domain containing 6)
- CDC20 (cell division cycle 20)
- CDC20B (cell division cycle 20B)
- CDK1 (cyclin dependent kinase 1)
- CEBPA (CCAAT enhancer binding protein alpha)
- CLU (clusterin)
- COP1 (COP1 E3 ubiquitin ligase)
- CSNK1A1 (casein kinase 1 alpha 1)
- CSNK1D (casein kinase 1 delta)
- CSNK1E (casein kinase 1 epsilon)
- DAB2 (DAB adaptor protein 2)
- DDA1 (DET1 and DDB1 associated 1)
- DDRGK1 (DDRGK domain containing 1)
- DET1 (DET1 partner of COP1 E3 ubiquitin ligase)
- DNAJB2 (DnaJ heat shock protein family (Hsp40) member B2)
- DVL1 (dishevelled segment polarity protein 1)
- EGF (epidermal growth factor)
- ELOB (elongin B)
- FBXW7 (F-box and WD repeat domain containing 7)
- FBXW8 (F-box and WD repeat domain containing 8)
- FZR1 (fizzy and cell division cycle 20 related 1)
- GABARAP (GABA type A receptor-associated protein)
- GSK3A (glycogen synthase kinase 3 alpha)
- GSK3B (glycogen synthase kinase 3 beta)
- HAMP (hepcidin antimicrobial peptide)
- HECTD1 (HECT domain E3 ubiquitin protein ligase 1)
- HERPUD1 (homocysteine inducible ER protein with ubiquitin like domain 1)
- HSPA1A (heat shock protein family A (Hsp70) member 1A)
- HSPA1B (heat shock protein family A (Hsp70) member 1B)
- HSPBP1 (HSPA (Hsp70) binding protein 1)
- IKBKG (inhibitor of nuclear factor kappa B kinase regulatory subunit gamma)
- KEAP1 (kelch like ECH associated protein 1)
- KLHL40 (kelch like family member 40)
- L3MBTL3 (L3MBTL histone methyl-lysine binding protein 3)
- LAPTM5 (lysosomal protein transmembrane 5)
- LRRK2 (leucine rich repeat kinase 2)
- MAPK9 (mitogen-activated protein kinase 9)
- MDM2 (MDM2 proto-oncogene)
- MTOR (mechanistic target of rapamycin kinase)
- NFE2L2 (NFE2 like bZIP transcription factor 2)
- NKD2 (NKD inhibitor of Wnt signaling pathway 2)
- NOP53 (NOP53 ribosome biogenesis factor)
- NUB1 (negative regulator of ubiquitin like proteins 1)
- PABIR1 (PP2A Aalpha (PPP2R1A) and B55A (PPP2R2A) interacting phosphatase regulator 1)
- PABIR2 (PABIR family member 2)
- PABIR3 (PABIR family member 3)
- PAQR3 (progestin and adipoQ receptor family member 3)
- PIAS1 (protein inhibitor of activated STAT 1)
- PLK1 (polo like kinase 1)
- PLK3 (polo like kinase 3)
- PRICKLE1 (prickle planar cell polarity protein 1)
- PRKN (parkin RBR E3 ubiquitin protein ligase)
- PSEN1 (presenilin 1)
- PSMD10 (proteasome 26S subunit, non-ATPase 10)
- PTEN (phosphatase and tensin homolog)
- PTK2 (protein tyrosine kinase 2)
- PTK2B (protein tyrosine kinase 2 beta)
- PYHIN1 (pyrin and HIN domain family member 1)
- RACK1 (receptor for activated C kinase 1)
- RAD23A (RAD23 nucleotide excision repair protein A)
- RBX1 (ring-box 1)
- RCHY1 (ring finger and CHY zinc finger domain containing 1)
- RFPL1 (ret finger protein like 1)
- RNF139 (ring finger protein 139)
- RNF180 (ring finger protein 180)
- SET (SET nuclear proto-oncogene)
- SGTA (small glutamine rich tetratricopeptide repeat co-chaperone alpha)
- SH3RF2 (SH3 domain containing ring finger 2)
- SIRT1 (sirtuin 1)
- SIRT2 (sirtuin 2)
- SIRT6 (sirtuin 6)
- SMAD7 (SMAD family member 7)
- SMURF1 (SMAD specific E3 ubiquitin protein ligase 1)
- SOCS4 (suppressor of cytokine signaling 4)
- SOCS5 (suppressor of cytokine signaling 5)
- STUB1 (STIP1 homology and U-box containing protein 1)
- SUMO1 (small ubiquitin like modifier 1)
- SUMO2 (small ubiquitin like modifier 2)
- TAF1 (TATA-box binding protein associated factor 1)
- TF (transferrin)
- TGFB1I1 (transforming growth factor beta 1 induced transcript 1)
- TRAF7 (TNF receptor associated factor 7)
- TRIB1 (tribbles pseudokinase 1)
- TRIB2 (tribbles pseudokinase 2)
- TRIB3 (tribbles pseudokinase 3)
- USP5 (ubiquitin specific peptidase 5)
- VCP (valosin containing protein)
- ZER1 (zyg-11 related cell cycle regulator)
- ZYG11B (zyg-11 family member B, cell cycle regulator)

Set: GOBP_POSITIVE_REGULATION_OF_UBIQUITIN_DEPENDENT_PROTEIN_CATABOLIC_PROCESS
positive regulation of ubiquitin-dependent protein catabolic process
Exact source: GO:2000060
